Organism: Rattus norvegicus
Source: miEAA, miRWalk Pathways mature

microRNAs (10):
- rno-miR-146a-5p
- rno-miR-29c-3p
- rno-miR-497-5p
- rno-miR-29a-3p
- rno-miR-30a-5p
- rno-miR-298-5p
- rno-miR-29b-3p
- rno-miR-128-3p
- rno-miR-290
- rno-miR-24-3p

microRNA set: P05734 Synaptic vesicle trafficking
